Organism: Homo sapiens
Source: Harmonizome dataset DisGeNET Gene-Disease Associations
Set type: disease
Association: gene-disease associations curated from genetic association studies
Measurement: genetic association by data aggregation from genome-wide association and other genetic association studies

Genes (8):
CDX4, CEBPA, FANCB, GATA2, JAK1, RELA, STAT3, ZMYND8

Gene list: Adult Acute Erythroid Leukemia
Link: https://www.disgenet.org/browser/0/1/0/C0279619
